Gene set: PC(20:1(11Z)/18:2(9Z,12Z))
Species: Homo sapiens
Database: Harmonizome dataset HMDB Metabolites of Enzymes
Link: http://www.hmdb.ca/metabolites/HMDB08303
Set type: metabolite
Association: protein-metabolite associations by manual literature curation
Measurement: association by literature curation

Genes (77):
ABCB4, APOA5, ARFGAP1, ATP10A, ATP10B, ATP10D, ATP11A, ATP11B, ATP11C, ATP8A1, ATP8A2, ATP8B1, ATP8B2, ATP8B3, ATP8B4, ATP9A, BDH1, CEPT1, CHKA, CHPT1, CLC, LCAT, LPCAT1, LPCAT2, LPCAT3,
LRAT, LYPLA1, LYPLA2, MOGAT2, PCTP, PCYT1A, PCYT1B, PEBP1, PEBP4, PEMT, PITPNA, PITPNB, PITPNM1, PITPNM2, PITPNM3, PLA2G10, PLA2G12A, PLA2G12B, PLA2G15, PLA2G1B, PLA2G2A, PLA2G2C, PLA2G2D, PLA2G2E, PLA2G2F,
PLA2G3, PLA2G4A, PLA2G4B, PLA2G4C, PLA2G4D, PLA2G4E, PLA2G4F, PLA2G5, PLA2G6, PLB1, PLCD3, PLD1, PLD2, PLD3, PLD4, PLD6, PLSCR1, PLSCR2, PLSCR3, PLSCR4, PLSCR5, PLTP, PNPLA6, PTDSS1, SCGB1A1,
SGMS1, SGMS2
